Organism: Homo sapiens
Source: ChEA3 tissue library, pancreas
Content: genes co-expressed with the factor in samples of this tissue

Co-expressed genes (300):
GSDMC, TBX18, CH17-8C20.4, DEPDC1B, PLAU, ASPH, PTBP1P, KRT19, ARSJ, HOXB6, PLAAT4, PRR11, RBMY2JP, ADAM20P3, FOXC2, NETO2, SMAD3, NET1, TMEM156, RPL7P43, SLC16A3, RP11-64D22.5, INPP4B, CH17-431G21.1, AXL,
FHL2, TMEM154, B4GALT4, HAS3, RPL29P19, SDR42E1P4, TPSP2, ANXA10, ABHD17C, HOXB5, OOEP, TGFB2, TOP2A, CRIP1, ATP5F1AP8, MYO1E, FEZF1, EIF4A1P12, EZR, SEPTIN9, TACC3, STYK1, TSPAN15, FANCI, HROB,
WWTR1, ARF6, RTKN2, CAV2, KIF23, ADAMTS3, KIF18B, RP11-250H24.2, MPZL2, FUNDC2P4, UBASH3B, ATAD2, GALNT7, RP11-460N20.7, ADGRF1, PRC1, DDX43, TBC1D3, ST6GALNAC1, MGME1, ZBTB45P2, AQP5, AC090094.1, PXN, ARHGAP11A,
BCAT1, NEK6, ATP5F1AP1, HAUS6P3, RNF17, NAGS, HOXB7, SIX4, KNTC1, ATG16L1, MYOF, PTPN14, ACTG1P13, RP11-356M20.1, ANXA2, AGR2, PITX3, AFAP1, BAIAP2, SQOR, ADM5, SDR42E1P2, HTR7, IQCF6, RUMY1,
NXN, HOXA10, PLK4, BUB1B, CCER2, DNMBP, NPBWR1, SEC14L1, CIT, RPL38P4, SDR16C5, RP11-434D2.10, SLC39A11, S100A6, FAM111B, CRYBG1, SP9, FOXD1, NUS1P2, FASN, SLC6A14, CDH26, RUMY2, SNAPC1, PADI1,
SEMA4B, RPS6P8, XCL1, HK2, AC124944.4, LINC01556, KIF11, MCM8, SPATS2L, RHPN2, ITGA6, TNNT3, PDGFB, PSG3, CDCA4, GRB7, HMGA1, ARHGAP11B, SDR42E1P3, RHOF, RACGAP1, RP11-676B18.2, NSD2, SNX5, ARHGAP29,
AC126544.4, ELF4, KCNQ5, RP13-347D8.1, RP1-85D24.1, DDX52, FUT8, HPGD, HMGN1P16, HMGA1P3, IL18, CD109, PHACTR3, E2F7, CCNA2, INHBB, RASA1, KNL1, SPMAP2, HAPLN3, MKI67, HTR1B, LL0YNC03-29C1.1, RP11-493L12.6, GINS1,
BARX2, KCTD1, TICRR, CYP27B1, ALKAL1, RCOR1, CDK1, ANLN, LMNB1, CCBE1, METAP1, PPARG, RP11-1396O13.15, KLHDC7A, OR5M6P, CTD-2533G20.1, NKX2-8, HES2, HOXC10, LY6K, MELK, SLC35F2, GABRP, NF2, HMGN1P9,
HOXA6, GNA15, ZNF702P, FSCN1, PHLDA2, CCNP, TMPO, SLFN13, CENPI, PRKCA, VPS37B, HNRNPFP1, AKT2, MCU, ZWINT, RCCD1, GALNT5, GTSE1, IGHV7-81, TBX1, CRABP2, KIFC1, RP11-40F6.1, TBC1D8, BASP1P1,
WIPF2, CDCA7L, ZNF736P9Y, RP11-360O19.1, DTX2, BLM, PEDS1, GAS2L3, RUMY4, DEPDC1, GALNT2, KHSRPP1, AC009310.1, KIF4A, TRIM59, NUP107, MTHFD1, LRRC8A, NCAPD3, G2E3, CDC6, FRRS1, CDCA5, WNT7B, BOLL,
MACC1, ATP8B3, NCAPG, IL31RA, KCNJ5-AS1, CYP2B7P, RP11-572H4.1, RIBC2, OSR2, STIL, WDHD1, NXNP1, ANXA2R, TIMELESS, RP3-366N23.4, KIF2C, SCD, WDR62, EML4, NTN5, INCENP, GPR87, EHD4, PIF1, SMCO2,
SUPT5H, PKM, TRIM28, CTBP2, EME1, ACSL5, ARHGAP23, CHEK1, ESX1, BRIP1, HCG9P5, EPHA2, FAM3C2P, U2AF2, FAM3C, ATP5F1AP10, DLGAP5, ZBTB45P1, TESMIN, KIF20A, CKAP2L, RARG, CENPH, LINC03040, KPNB1

Transcription factor: PAX9 (paired box 9)
